# RNA polymerase II promoter clearance

Organism: Mus musculus
Source: Gene Ontology annotations
Aspect: biological process
Evidence codes: IEA electronic annotation; ISO sequence orthology; ISS sequence or structural similarity

A process that mediates the transition from the initiation to the elongation phases of transcription by RNA polymerase II, generally including a conformational change from the initiation conformation to the elongation conformation. Promoter clearance often involves breaking contact with transcription factors involved only in the initiation phase and making contacts with elongation specific factors.

Genes annotated directly (4):
- Cdk7 (cyclin dependent kinase 7): acts upstream of or within, ISO
- Tox4 (TOX high mobility group box family member 4): involved in, ISS; ISO
- Sub1 (SUB1 homolog, transcriptional regulator): involved in, IEA; ISO
- Cdk11b (cyclin dependent kinase 11B): involved in, ISS

Genes annotated directly: involved in, ISS; IEA; ISO (5):
- Ppp1ca (protein phosphatase 1 catalytic subunit alpha)
- Ppp1r10 (protein phosphatase 1, regulatory subunit 10)
- Rprd1a (regulation of nuclear pre-mRNA domain containing 1A)
- Rprd1b (regulation of nuclear pre-mRNA domain containing 1B)
- Wdr82 (WD repeat domain containing 82)

Identifier: GO:0001111
Synonyms: promoter clearance from RNA polymerase II promoter; promoter escape from RNA polymerase II promoter; promoter-paused RNA polymerase II release
Parent terms: is a promoter clearance during DNA-templated transcription; part of transcription by RNA polymerase II
